Organism: Mus musculus
Source: Alliance of Genome Resources curated wild-type expression
Aspect: anatomical structure

Genes expressed here (2):
- Col2a1 (collagen, type II, alpha 1): (TS26, RNA in situ) PMID:8204907
- Col1a1 (collagen, type I, alpha 1): (TS26, RNA in situ) PMID:8204907

Structure: C4 vertebra
Identifier: EMAPA:19434
Parent terms: part of cervical vertebra
